kidney failure
Xenopus tropicalis, Alliance of Genome Resources disease annotations

A kidney disease characterized by the failure of the kidneys to adequately filter waste products from the blood.

Identifier: DOID:1074
Synonyms: kidney failures; kidney insufficiency; renal failure; renal failures; renal insufficiency; renal unsufficiency
Parent terms: is a kidney disease
Child terms with annotated genes: ARC syndrome (2); autosomal dominant tubulointerstitial kidney disease 4 (1); renal coloboma syndrome (1); progressive myoclonus epilepsy 4 (1); X-linked nephrolithiasis type I (1); acute kidney failure (251); uremia (42); chronic kidney disease (221)
Further genes annotated only to more specific terms: 389
Evidence codes: IEA electronic annotation

Associated genes (30):
- ambp (alpha-1-microglobulin/bikunin precursor): marker via orthology, IEA based on AMBP (Hsa)
- apcs.2 (amyloid P component, serum, gene 2): marker via orthology, IEA based on CRP (Hsa)
- apcs.3 (amyloid P component, serum gene 1): marker via orthology, IEA based on CRP (Hsa)
- cd80 (CD80 molecule): marker via orthology, IEA based on Cd80 (Rno)
- crp.1 (C-reactive protein, pentraxin-related, gene 1): marker via orthology, IEA based on CRP (Hsa)
- crp.2 (C-reactive protein, pentraxin-related, gene 2): marker via orthology, IEA based on CRP (Hsa)
- drd1 (dopamine receptor D1): implicated via orthology, IEA based on DRD1 (Hsa)
- edn1 (endothelin 1): marker via orthology, IEA based on Edn1 (Rno)
- ercc1 (excision repair cross-complementation group 1): implicated via orthology, IEA based on ERCC1 (Hsa)
- gfer (growth factor, augmenter of liver regeneration): implicated via orthology, IEA based on GFER (Hsa)
- grp (gastrin releasing peptide): marker via orthology, IEA based on GRP (Hsa)
- hif1a (hypoxia inducible factor 1 subunit alpha): marker via orthology, IEA based on Hif1a (Rno)
- il1b (interleukin 1 beta): implicated via orthology, IEA based on Il1b (Rno)
- kl (klotho): implicated via orthology, IEA based on Kl (Rno)
- LOC100485927 (toll-like receptor 2 type-2): marker via orthology, IEA based on Tlr2 (Rno)
- LOC100488960 (metallothionein): marker via orthology, IEA based on Mt1a (Rno), Mt2 (Rno)
- LOC105946938 (interleukin-1 beta-like): implicated via orthology, IEA based on Il1b (Rno)
- mt3 (metallothionein-like): marker via orthology, IEA based on Mt1a (Rno)
- mthfr (methylenetetrahydrofolate reductase (NAD(P)H)): implicated via orthology, IEA based on MTHFR (Hsa)
- nampt (nicotinamide phosphoribosyltransferase): marker via orthology, IEA based on Nampt (Rno)
- nphs1 (NPHS1 nephrin): marker via orthology, IEA based on Nphs1 (Rno)
- parp1 (poly(ADP-ribose) polymerase 1): marker via orthology, IEA based on Parp1 (Rno)
- phex (phosphate regulating endopeptidase X-linked): marker via orthology, IEA based on Phex (Rno)
- ppargc1a (PPARG coactivator 1 alpha): implicated via orthology, IEA based on Ppargc1a (Rno)
- rhcg (Rh family C glycoprotein): marker via orthology, IEA based on Rhcg (Rno)
- serpinf1 (serpin peptidase inhibitor, clade F (alpha-2 antiplasmin, pigment epithelium derived factor), member 1): marker via orthology, IEA based on SERPINF1 (Hsa)
- slc22a2 (solute carrier family 22 (organic cation transporter), member 2): marker via orthology, IEA based on Slc22a2 (Rno)
- slco4c1 (solute carrier organic anion transporter family member 4C1): marker via orthology, IEA based on Slco4c1 (Rno)
- tbxa2r (thromboxane A2 receptor): implicated via orthology, IEA based on Tbxa2r (Rno)
- tlr2 (toll like receptor 2): marker via orthology, IEA based on Tlr2 (Rno)
